Organism: Homo sapiens
Source: DoRothEA, low-confidence levels D and E
Confidence scale: A (highest, curated) to E (lowest, predicted from motifs or co-expression)

Confidence E, negative mode of regulation (5):
- MT1F (metallothionein 1F)
- PSG7 (pregnancy specific beta-1-glycoprotein 7)
- PDGFA (platelet derived growth factor subunit A)
- ITGB1 (integrin subunit beta 1)
- MT1E (metallothionein 1E)

Confidence E, positive mode of regulation (540):
DEPP1, RHOBTB1, KLHL38, SLC6A2, SOD3, SLITRK2, TTC23L, LRP10, OLFM1, PTH1R, KIF26A, EPPIN, PCOLCE2, IMMT, OR51F1, ZNF713, ZBED5, BCAS3, LIMS2, TGFB1I1, EPHB1, TECTB, KDM4C, RAB33A, LBH,
SLC44A5, ARRB1, HEXB, RGPD5, NDRG1, EN2, NAT1, ZNF592, EPAS1, NFIX, CYP7B1, FKBP15, C19orf53, FOXO4, CPA2, ADAMTSL2, ELFN1, CKAP5, GALNT18, SP140L, ARHGAP21, IFNA17, CIRSR, TMEM119, MFAP4,
PDPR, FRYL, PCDHA13, CGREF1, BLZF1, TTF2, PRAME, UNC13C, EPSTI1, USP30, TST, SPARC, CALHM2, DCPS, NEK1, MTMR10, AGBL4, BDP1, CRLS1, MMP13, OR4E2, IL18R1, CFAP69, GLI2, PHAX,
CD163L1, HMGCR, PRKAR2B, TNXB, TSPAN8, DENND2B, ERVW-1, NME7, WRN, RABGAP1L, EIF4G3, COL5A2, ARRDC2, COL6A2, RBP4, PIWIL2, GPAT2, MB, RNF38, PRRX2, LEF1, FZD1, TEPSIN, NKD2, ENTR1,
ZNF345, DNAH9, CCDC78, DPF3, EVI5, ODAPH, PRPSAP2, CXCL3, NXPE4, ZNF638, BAMBI, KIAA1586, EPB41, KRTAP4-1, MACF1, MAGEB1, HYDIN, EPHA7, ROR2, KNG1, MICAL2, MRGPRF, CDS2, SPON2, ADAMTS6,
ATPAF1, WASF2, CCDC181, BRWD1, ADH1A, FOXRED1, CXCL12, TRAPPC2, MMP21, ATL3, SYDE1, LEMD3, DHX36, COL6A1, OLFML3, DNAJC25, USP36, PCNT, SSTR2, MED30, PIERCE2, RAB3IP, ARHGEF10, YIPF6, LACC1,
S100A13, HPX, SOBP, ARSB, MEIS3, CD69, NUBP2, CLDN10, MET, KLHL23, NCKAP5, UGT8, SLC7A2, ERC1, CXCL17, TPBG, BMP5, TSHZ3, CCN5, ZNF790, MAPKAP1, CENPI, KRTAP3-3, CHD1, ZNF395,
PSPH, DPP4, PLAA, APOO, NSFL1C, SIK3, PDCD1LG2, PARVG, EPPIN-WFDC6, RNF19A, MTIF2, KDM2B, NHERF2, ST6GALNAC1, TYRP1, OR51M1, PCDH9, FHAD1, HINFP, MAP9, MUC4, PRIMA1, PPP1R14A, PTGFRN, SERPINA9,
KLHL40, MRPL37, AGFG1, UMODL1, SPACA1, FEZ1, UBAP2L, IGFBP4, CEP170, GANC, VHL, ADAMTSL1, TBX5, IVNS1ABP, NTN1, RAMP2, KDR, OR51B5, DBR1, VANGL1, GEMIN8, SPRR1B, ELAPOR2, RANBP1, FBXL17,
C1S, PGAP4, CEP44, IFNA21, TBCK, TP53AIP1, DMC1, DNAJC25-GNG10, HS6ST2, TGFBI, IFNA4, CSN1S1, PSD4, ZNF567, EID2, IFNA10, ABCB8, FAHD2A, HERC5, DNAI2, ATP2C1, KCNJ8, SH3D19, EPS8L2, TACR2,
RBPMS2, FGD6, ABHD12, GNGT1, KIF2A, RPRD1A, SCAMP1, ZNF423, HELZ, DEFB108B, GLP2R, LZTFL1, ALKBH3, STATH, PPM1D, ATAD2B, PRDM8, CTNNBL1, KLRG1, SELENOP, ALMS1, PLGRKT, AXL, FOXP1, SPINK7,
ARIH2, RBPMS, ADAT2, OR6A2, P2RX2, BGN, ZC2HC1A, HBE1, WDR90, TDP1, APOD, CAPN2, CYP2C8, SPINT4, PTGIS, OLFML2A, CFAP90, OS9, SLPI, SCUBE1, PELI1, USP47, SPECC1, FRMD3, PLCB4,
BRINP1, XAGE2, HMGCL, CDH9, ABHD4, PTPN12, ZNF311, ABCB1, NCSTN, GRB14, ADGRD1, DYM, RNF31, DYNC1LI1, OSBP, SLC35H1, UNC5C, EBF2, FGF20, MLLT10, EXOC3L4, NLN, HAS2, TMEM47, PLA2G4E,
SLC67A1, LAMA1, SLC24A2, NEGR1, SSB, JAM3, PLCB1, GREM2, PRDX4, MYO16, CAVIN1, ZKSCAN8, RSPO1, WDFY3, DPEP2, KLHL2, ZNF777, LPAR6, FAM156A, PURG, FANCI, CYP4Z1, CCDC136, COL4A6, PDE5A,
DHX8, GPRC5A, CLCA1, HACD4, BOC, FMO3, DUSP29, FNBP1L, OR2C3, SLCO5A1, NUP188, THOC2, DST, CEP290, KLRD1, ADGRF5, DES, KANK3, PHLDA1, TWIST2, NRP2, CELF1, ABHD12B, SULT1A2, CHRM2,
RGS1, PAK3, BBX, RIN3, OR5M9, ADAMTS10, CYP2S1, COL8A2, NFATC3, ANO3, CDYL, ITGBL1, KRTAP9-1, LAMC3, MOB4, SLC47A1, PTPRS, GRIA2, NLGN4X, CD34, CYP2A6, NUPR2, UHRF2, BPTF, MAP1A,
KLHDC1, CORO2B, NEXN, XPNPEP2, CEP128, MRLN, CYGB, C21orf58, ASPN, B4GALT3, TFAP2C, POF1B, COX4I2, SCN7A, KRTAP3-1, C1QTNF7, PRKCE, TNFSF12, HMGCLL1, FZD7, SULT1A1, PDGFRB, EXOSC2, TCF7L1, PIK3CG,
PCDH17, KCNQ4, SPINK5, GHDC, NUDT3, ARHGAP25, SPATA7, CHRM3, CFH, ATP2B1, CLEC14A, ALG1L1P, HSPA12B, CXCL1, RIT2, ARAP2, ARID2, EFCAB9, DSE, GRM1, ITPR2, NHERF4, SPART, EPB41L2, DLX5,
BEX3, ADHFE1, RGS4, KCNQ1, ZNF667, LTAP1, SFRP2, ART1, NSD2, GPX6, TTI1, ST8SIA3, SVEP1, EFNA3, NR1D2, GNAS, MAFF, SEMA3A, FOXF1, MN1, SCRN3, ZBTB32, FRMPD4, MTA3, ARID4B,
ADGRA2, TMEM200A, RNF111, USHBP1, SLC5A8, INMT, SRY, PBX1, ANAPC4, EFHD1, TNFSF18, TP53BP1, SLC35F1, PARP9, MCTS1, GRID1, IL10RB, CYP39A1, SCRG1, CARD8, IL12RB2, ZNF875, NDUFAF8, C5orf52, SH3KBP1,
PLA2G5, TMEM204, PHLPP1, RAF1, FOXO3, SLIT2, NR2F2, FOXS1, DPAGT1, RALGAPA2, SHANK3, LDLRAD2, TNFRSF1A, SPSB3, SYT1, CTTN, OR13C3, FOXP2, PPP1R12A, CYP2A7, SLC37A3, FAM13A, KIAA1328, HYAL4, NKD1,
PRKG2, CPED1, TBX2, MPZL1, FBLN1, ARFGEF1, CDH18, DIO3, CATSPERB, GLI1, OGDH, SAMD3, C7, HEATR1, GATA2

Transcription factor: FOXF2 (forkhead box F2)
